# L-methionine (S)-S-oxide reductase activity

Organism: Arabidopsis thaliana
Source: Gene Ontology annotations
Aspect: molecular function
Evidence codes: EXP inferred from experiment; IBA biological aspect of ancestor; IEA electronic annotation; IMP mutant phenotype

Catalysis of the reaction: [thioredoxin]-disulfide + L-methionine + H2O = L-methionine (S)-S-oxide + [thioredoxin]-dithiol.

Genes annotated directly (5):
- PMSR2 (peptidemethionine sulfoxide reductase 2): enables, IMP PMID:15031406; IBA; IEA
- PMSR4 (peptide met sulfoxide reductase 4): enables, IBA; IEA
- MSRA5 (Peptide methionine sulfoxide reductase family protein): enables, IBA; IEA
- PMSR1 (peptidemethionine sulfoxide reductase 1): enables, IBA; IEA
- PMSR3 (peptidemethionine sulfoxide reductase 3): enables, EXP PMID:10806242; IBA; IEA

Identifier: GO:0033744
Synonyms: methionine-S-oxide reductase activity
Parent terms: is a oxidoreductase activity, acting on a sulfur group of donors, disulfide as acceptor
